Organism: Homo sapiens
Source: Enrichr library Rummagene transcription factors
Set type: gene sets mined from supplementary tables of open-access papers
Resource: https://rummagene.com/

Genes (10):
ABRAXAS1 EPCAM EXT1 EXT2 FANCA FANCC FANCG FH FLCN GALNT12

Set: PMC9631701-advancesADV2021006654-suppl7.xlsx-Sheet1-EPAS1 EPAS1
Study: PMC9631701
